# dendritic spine morphogenesis

Organism: Xenopus tropicalis
Source: Gene Ontology annotations
Aspect: biological process
Evidence codes: IBA biological aspect of ancestor

The process in which the anatomical structures of a dendritic spine are generated and organized. A dendritic spine is a protrusion from a dendrite and a specialized subcellular compartment involved in synaptic transmission.

Genes annotated directly (2):
- ctnnd2 (catenin delta 2): involved in, IBA
- dock10 (dedicator of cytokinesis 10): involved in, IBA

Identifier: GO:0060997
Parent terms: is a neuron projection development; is a neuron projection morphogenesis; is a dendritic spine organization; part of dendrite morphogenesis; part of dendritic spine development
